dehydroascorbic acid transport
Mus musculus, Gene Ontology annotations

The directed movement of dehydroascorbate into, out of or within a cell, or between cells, by means of some agent such as a transporter or pore. Dehydroascorbate, 5-(1,2-dihydroxyethyl)furan-2,3,4(5H)-trione, is an oxidized form of vitamin C.

Identifier: GO:0070837
Synonyms: dehydroascorbate transport
Parent terms: is a vitamin transport
Aspect: biological process
Evidence codes: IBA biological aspect of ancestor; IDA direct assay; IEA electronic annotation; ISO sequence orthology; ISS sequence or structural similarity

Genes annotated directly (6):
- Slc2a10 (solute carrier family 2 (facilitated glucose transporter), member 10): involved in, IEA; ISO
- Slc23a1 (solute carrier family 23 (nucleobase transporters), member 1): involved in, ISS; IEA; ISO
- Slc2a2 (solute carrier family 2 (facilitated glucose transporter), member 2): involved in, IDA PMID:18668520; IBA; ISO; IEA
- Slc2a8 (solute carrier family 2, (facilitated glucose transporter), member 8): involved in, IDA PMID:23396969; ISO; IEA
- Slc2a1 (solute carrier family 2 (facilitated glucose transporter), member 1): involved in, IDA PMID:18668520; IBA; ISO; IEA
- Slc2a3 (solute carrier family 2 (facilitated glucose transporter), member 3): involved in, IDA PMID:18668520; IBA; ISO

Genes annotated directly: involved in, IBA (4):
Slc2a7 Slc2a4 Slc2a5 Slc2a9
